Organism: Canis lupus familiaris
Source: Gene Ontology annotations
Aspect: biological process
Evidence codes: IEA electronic annotation; ISS sequence or structural similarity

Genes annotated directly (2):
- RAN (RAN, member RAS oncogene family): involved in, ISS
- SNUPN (snurportin 1): involved in, IEA

GO term: snRNA import into nucleus
The directed movement of snRNA, small nuclear ribonucleic acid into the nucleus.
Identifier: GO:0061015
Parent terms: is a RNA import into nucleus; is a snRNA transport
